GOBP_GERMINAL_CENTER_FORMATION
Homo sapiens, MSigDB 2026.2.Hs, GO biological process

germinal center formation

Exact source: GO:0002467

Members (8):
- ADAM17 (ADAM metallopeptidase domain 17)
- BCL6 (BCL6 transcription repressor)
- CXCL13 (C-X-C motif chemokine ligand 13)
- FOXJ1 (forkhead box J1)
- KLHL6 (kelch like family member 6)
- MEF2C (myocyte enhancer factor 2C)
- RC3H1 (ring finger and CCCH-type domains 1)
- TNFAIP3 (TNF alpha induced protein 3)
